abnormal nervous system regeneration
Mus musculus, Mouse Genome Informatics, Mammalian Phenotype annotations of single-gene genotypes

anomaly in the renewal, repair, and/or regrowth of nervous system tissue following injury or disease

Identifier: MP:0004858
Parent terms: is a abnormal nervous system physiology
Child terms with annotated genes: abnormal central nervous system regeneration (11); abnormal peripheral nervous system regeneration (12)

Genes whose perturbation gives this phenotype (3):
- Gal (galanin and GMAP prepropeptide): Gal<tm1Wyn>/Gal<tm1Wyn> PMID:11016970
- Rtn4r (reticulon 4 receptor): Rtn4r<tm2.2Stmr>/Rtn4r<tm2.2Stmr> PMID:22162062
- St8sia1 (ST8 alpha-N-acetyl-neuraminide alpha-2,8-sialyltransferase 1): St8sia1<tm1Kfk>/St8sia1<tm1Kfk> PMID:11682464

Further genes annotated to more specific terms (19):
- Avil (advillin)
- C3 (complement component 3)
- Cd36 (CD36 molecule)
- Folh1 (folate hydrolase 1)
- Large1 (LARGE xylosyl- and glucuronyltransferase 1)
- Ngfr (nerve growth factor receptor (TNFR superfamily, member 16))
- Nos1 (nitric oxide synthase 1, neuronal)
- Nos2 (nitric oxide synthase 2, inducible)
- Ntrk2 (neurotrophic tyrosine kinase, receptor, type 2)
- Ptprf (protein tyrosine phosphatase receptor type F)
- Ptprs (protein tyrosine phosphatase receptor type S)
- Rhoq (ras homolog family member Q)
- Rtca (RNA 3'-terminal phosphate cyclase)
- Rtn4 (reticulon 4)
- Scyl1 (SCY1-like 1 (S. cerevisiae))
- Serpine2 (serine (or cysteine) peptidase inhibitor, clade E, member 2)
- Tnfrsf1a (tumor necrosis factor receptor superfamily, member 1a)
- Tnfrsf1b (tumor necrosis factor receptor superfamily, member 1b)
- Wld (wallerian degeneration)
